Organism: Homo sapiens
Source: Enrichr library lncHUB lncRNA Co-Expression
Set type: genes whose expression correlates most with the named gene across public RNA-seq samples
Resource: https://amp.pharm.mssm.edu/lnchub/

Genes (100):
STEAP1 ACP3 ANO7 PPP3CA ARG2 MCCC2 NCAPD3 ACACA ZNF813 TMEM87B DHRS7 PMEPA1 HLCS CHRM1 ERGIC1 POTEG GRHL2 MEAF6 TRPM8 ENDOD1 CFAP69 RCAN3 SPDEF ELK4 POTEM
THRAP3 SLC2A12 GOLGB1 NEDD4L NAAA NEFH NKX3-1 ZNF827 LMAN1L TRPM4 G3BP2 TRIM36 HDLBP PLPP6 ATP2C1 GALNT7 TMPRSS2 TRPV6 DOP1B HOMER2 TRIM68 ALDH1A3 KLK4 CAMKK2 MIOS
POTEH RAB27A PAK1IP1 TMEFF2 PDLIM5 TM9SF3 PGM3 ANKH GREB1 RDH11 SLC45A3 SEC22C CCDC186 TESK2 GCNT2 ZNF350 STEAP2 TBL1Y YIPF1 COG5 MON1B NWD1 ZNF615 TXNDC16 GK5
DMXL1 PM20D2 SLC30A4 NIPAL3 RWDD2A TUT7 TMEM87A FOXA1 PRIM2 OR51E2 CHRNA2 ARFGAP3 KLK3 RNF41 ARHGAP6 DDI2 ABCC4 ZNF761 ZNF613 CPNE4 SORD HOXB13 CREB3L4 RAB3B MIA3

Gene set: NCMAP-DT
